Organism: Homo sapiens
Source: SMPDB, Enrichment Map gene sets

Genes (29):
AKR1C3, ALOX12, ALOX12B, ALOX15, ALOX15B, ALOX5, CBR1, CYP2B6, CYP2C8, CYP2E1, CYP2J2, CYP2U1, CYP4A11, CYP4F2, CYP4F3, CYP4F8, EPHX2, GGT1, GPX1, LTA4H, LTC4S, PLA2G4B, PRXL2B, PTGDS, PTGES,
PTGIS, PTGS1, PTGS2, TBXAS1

Pathway: Salsalate Action Pathway
Identifier: SMP0000707
